GO term: microtubule bundle formation
Species: Danio rerio
Database: Gene Ontology annotations
Description: A process that results in a parallel arrangement of microtubules.
Identifier: GO:0001578
Synonyms: microtubule bundling
Parent terms: is a microtubule cytoskeleton organization
Child terms with annotated genes: axoneme assembly (56)
Aspect: biological process
Evidence codes: IBA biological aspect of ancestor; ISS sequence or structural similarity

Genes annotated directly (1):
- spast (spastin): involved in, ISS

Genes annotated directly: involved in, IBA (10):
ttll6, nckap5l, tppp2, gas2l1, mtcl1, gas2l2, tppp3, ccser2b, trim46a, trim46b

Further genes annotated to more specific terms (55):
- cep41 (centrosomal protein 41)
- rsph4a (radial spoke head component 4A)
- cplane2 (ciliogenesis and planar polarity effector 2)
- cfap157 (cilia and flagella associated protein 157)
- ttll3 (tubulin tyrosine ligase-like family, member 3)
- ccdc39 (coiled-coil domain 39 molecular ruler complex subunit)
- cfap53 (cilia and flagella associated protein 53)
- drc9 (dynein regulatory complex subunit 9)
- dnaaf3l (dynein axonemal assembly factor 3 like)
- dnah7 (dynein, axonemal, heavy chain 7)
- rsph9 (radial spoke head component 9)
- armc2 (armadillo repeat containing 2)
- cfap43 (cilia and flagella associated protein 43)
- ccdc40 (coiled-coil domain 40 molecular ruler complex subunit)
- tbc1d32 (TBC1 domain family, member 32)
- drc4 (dynein regulatory complex subunit 4)
- ruvbl1 (RuvB-like AAA ATPase 1)
- dnaaf10 (dynein axonemal assembly factor 10)
- dnai4 (dynein axonemal intermediate chain 4)
- pierce1 (piercer of microtubule wall 1)
- cfap20 (cilia and flagella associated protein 20)
- dnaaf2 (dynein axonemal assembly factor 2)
- rp1l1a (rp1 like 1a)
- cfap46 (cilia and flagella associated protein 46)
- spag16 (sperm associated antigen 16)
- cep131 (centrosomal protein 131)
- dnai2b (dynein, axonemal, intermediate chain 2b)
- zmynd10 (zinc finger, MYND-type containing 10)
- cfap65 (cilia and flagella associated protein 65)
- meig1 (meiosis/spermiogenesis associated 1)
- dnah12 (dynein, axonemal, heavy chain 12)
- rp1l1b (rp1 like 1b)
- spag1a (sperm associated antigen 1a)
- dnaaf11 (dynein axonemal assembly factor 11)
- drc1 (dynein regulatory complex subunit 1 homolog (Chlamydomonas))
- odad3 (outer dynein arm docking complex subunit 3)
- drc2 (dynein regulatory complex subunit 2)
- clxn (calaxin)
- jhy (junctional cadherin complex regulator)
- lrrc23 (leucine rich repeat containing 23)
- ruvbl2 (RuvB-like AAA ATPase 2)
- daw1 (dynein assembly factor with WD repeats 1)
- ift56 (intraflagellar transport 56)
- tpgs1 (tubulin polyglutamylase complex subunit 1)
- pih1d2 (PIH1 domain containing 2)
- ttll1 (tubulin tyrosine ligase-like family, member 1)
- pih1d1 (PIH1 domain containing 1)
- dnaaf1 (dynein axonemal assembly factor 1)
- dnal1 (dynein, axonemal, light chain 1)
- dzip1 (DAZ interacting zinc finger protein 1)
- odad4 (outer dynein arm docking complex subunit 4)
- cfap206 (cilia and flagella associated protein 206)
- ttc12 (tetratricopeptide repeat domain 12)
- stk36 (serine/threonine kinase 36 (fused homolog, Drosophila))
- dnah3 (dynein axonemal heavy chain 3)
